morin
Homo sapiens, DSigDB

Evidence: PubChem bioassay activity

Targets (21):
- POLI (DNA polymerase iota): Potency 3.9811 uM; Potency 50.1187 uM
- ESR2 (estrogen receptor 2)
- ESR1 (estrogen receptor 1)
- CYP1A2 (cytochrome P450 family 1 subfamily A member 2)
- FEN1 (flap structure-specific endonuclease 1): Potency 2.3778 uM; Potency 28.1838 uM
- CBX1 (chromobox 1): Potency 39.8107 uM
- NCOA1 (nuclear receptor coactivator 1)
- POLH (DNA polymerase eta): Potency 7.9433 uM
- POLK (DNA polymerase kappa): Potency 3.1623 uM; Potency 4.2284 uM; Potency 4.4668 uM; Potency 22.3872 uM
- VCP (valosin containing protein)
- USP1 (ubiquitin specific peptidase 1): Potency 50.1187 uM
- GAA (alpha glucosidase): Potency 3.1623 uM
- CYP2C9 (cytochrome P450 family 2 subfamily C member 9): Potency 10.0 uM
- POLB (DNA polymerase beta): Potency 0.5623 uM; Potency 4.4668 uM
- MPHOSPH8 (M-phase phosphoprotein 8): Potency 39.8107 uM
- EHMT2 (euchromatic histone lysine methyltransferase 2): Potency 39.8107 uM
- PPARG (peroxisome proliferator activated receptor gamma)
- MCL1 (MCL1 apoptosis regulator, BCL2 family member): IC50 2.98826 uM
- EYA2 (EYA transcriptional coactivator and phosphatase 2): Potency 8.4936 uM
- MAPT (microtubule associated protein tau): Potency 12.5893 uM; Potency 15.8489 uM
- BAZ2B (bromodomain adjacent to zinc finger domain 2B): Potency 50.1187 uM
